# flavonoid metabolic process (GO:0009812)

Organism: Mus musculus
Source: miEAA, GO Annotations indirect mature

microRNAs (1):
mmu-miR-5135
